# Y-linked spermatogenic failure 2

Organism: Mus musculus
Source: Alliance of Genome Resources disease annotations
Evidence codes: IEA electronic annotation

A spermatogenic failure that is characterized by nonobstroctive azoospermia or oligozoospermia that has material basis in interstitial deletions on the Yq11.221 chromosomal region.

Associated genes (1):
- Usp9y (ubiquitin specific peptidase 9, Y chromosome): implicated via orthology, IEA based on USP9Y (Hsa)

Identifier: DOID:0070187
Synonyms: HYPOSPERMATOGENESIS, NONOBSTRUCTIVE, Y-LINKED; nonobstructive azoospermia, Y-linked; nonobstructive spermatogenic failure, Y-linked; SPGFY2; Y-linked nonobstructive oligospermia; Y-linked nonobstructive oligozoospermia
Parent terms: is a Y-linked monogenic disease; is a spermatogenic failure
